# regulation of glucose metabolic process

Organism: Bos taurus
Source: Gene Ontology annotations
Aspect: biological process
Evidence codes: IBA biological aspect of ancestor; IEA electronic annotation; ISS sequence or structural similarity

Any process that modulates the rate, frequency or extent of glucose metabolism. Glucose metabolic processes are the chemical reactions and pathways involving glucose, the aldohexose gluco-hexose.

Genes annotated directly (3):
- ADIPOQ (adiponectin, C1Q and collagen domain containing): involved in, ISS
- BCKDK (branched chain keto acid dehydrogenase kinase): involved in, IBA
- PDK1 (pyruvate dehydrogenase kinase 1): involved in, IBA; IEA

Genes annotated directly: involved in, IEA (6):
- FOXK1 (forkhead box K1)
- INSR (insulin receptor)
- NCOA2 (nuclear receptor coactivator 2)
- PDK2 (pyruvate dehydrogenase kinase 2)
- SIRT1 (sirtuin 1)
- TFF3 (trefoil factor 3)

Further genes annotated to more specific terms (39):
- AKT1 (AKT serine/threonine kinase 1)
- C1QTNF12 (C1q and TNF related 12)
- C1QTNF3 (C1q and TNF related 3)
- CRY1 (cryptochrome circadian regulator 1)
- CTDSPL2 (CTD small phosphatase like 2)
- DDB1 (damage specific DNA binding protein 1)
- DGKQ (diacylglycerol kinase theta)
- DYRK2 (dual specificity tyrosine phosphorylation regulated kinase 2)
- EP300 (E1A binding protein p300)
- ERFE (erythroferrone)
- FBP1 (fructose-bisphosphatase 1)
- FOXO1 (forkhead box O1)
- GCG (glucagon)
- GCK (glucokinase)
- GPLD1 (glycosylphosphatidylinositol specific phospholipase D1)
- IGF1 (insulin like growth factor 1)
- IRS1 (insulin receptor substrate 1)
- IRS2 (insulin receptor substrate 2)
- KAT2A (lysine acetyltransferase 2A)
- LOC112443696 (glycine N-methyltransferase)
- MST1 (macrophage stimulating 1)
- MTCL2 (microtubule crosslinking factor 2)
- NR0B1 (nuclear receptor subfamily 0 group B member 1)
- OGT (O-linked N-acetylglucosamine (GlcNAc) transferase)
- PGP (phosphoglycolate phosphatase)
- PHKA1 (phosphorylase kinase regulatory subunit alpha 1)
- PMAIP1 (phorbol-12-myristate-13-acetate-induced protein 1)
- PPP1CA (protein phosphatase 1 catalytic subunit alpha)
- PPP1R3B (protein phosphatase 1 regulatory subunit 3B)
- PRKACA (protein kinase cAMP-activated catalytic subunit alpha)
- PRKAG1 (protein kinase AMP-activated non-catalytic subunit gamma 1)
- PRKAG2 (protein kinase AMP-activated non-catalytic subunit gamma 2)
- PRKAG3 (protein kinase AMP-activated non-catalytic subunit gamma 3)
- PTH (parathyroid hormone)
- SIK1 (salt inducible kinase 1)
- SIRT6 (sirtuin 6)
- SIRT7 (sirtuin 7)
- SLC45A3 (solute carrier family 45 member 3)
- ZNF692 (zinc finger protein 692)

Identifier: GO:0010906
Synonyms: regulation of glucose metabolism
Parent terms: is a regulation of carbohydrate metabolic process; is a regulation of small molecule metabolic process
Regulates: regulates glucose metabolic process
Child terms with annotated genes: regulation of gluconeogenesis (30); positive regulation of glucose metabolic process (24)
